microRNA set: Gne
Species: Mus musculus
Database: miEAA, miRTarBase mature

microRNAs (2):
mmu-miR-15a-5p, mmu-miR-26a-5p
